Aspartic peptidase domain
Homo sapiens, Harmonizome dataset InterPro Predicted Protein Domain Annotations

Link: https://www.ebi.ac.uk/interpro/entry/IPR021109
Set type: protein domain
Association: protein-protein domain associations by sequence similarity to domain signatures
Measurement: association by computational motif search

Genes (17):
NAPSA, CTSE, PEG10, ASPRV1, PGC, CTSD, PGA4, DDI1, DDI2, LOC101929842, RTL1, NRIP2, NRIP3, BACE1, PGA5, BACE2, REN
